gstm1
Homo sapiens, Harmonizome dataset GeneRIF Biological Term Annotations

glutathione S-transferase mu 1. Cytosolic and membrane-bound forms of glutathione S-transferase are encoded by two distinct supergene families. At present, eight distinct classes of the soluble cytoplasmic mammalian glutathione S-transferases have been identified: alpha, kappa, mu, omega, pi, sigma, theta and zeta. This gene encodes a glutathione S-transferase that belongs to the mu class. The mu class of enzymes functions in the detoxification of electrophilic compounds, including carcinogens, therapeutic drugs, environmental toxins and products of oxidative stress, by conjugation with glutathione. The genes encoding the mu class of enzymes are organized in a gene cluster on chromosome 1p13.3 and are known to be highly polymorphic. These genetic variations can change an individual's susceptibility to carcinogens and toxins as well as affect the toxicity and efficacy of certain drugs. Null mutations of this class mu gene have been linked with an increase in a number of cancers, likely due to an increased susceptibility to environmental toxins and carcinogens. Multiple protein isoforms are encoded by transcript variants of this gene. [provided by RefSeq, Jul 2008] (NCBI Entrez Gene Database, 2944)

Set type: biological term
Association: gene-biological term associations from literature-supported statements describing functions of genes
Measurement: association by literature curation

Genes (61):
ALOX12 MGMT AHR ERCC2 XRCC1 XRCC3 RAD51 CYP2D6 CYP3A4 AHRR GSTO2 CYP1A2 GSTM5 NQO1 PON2 MTRR GSTT1 DRD4 SCGB1A1 NEWENTRY CYP2A6 EPHX1 GCLC GSTP1 MTHFR
GSTT2 TFAP2A CYP1A1 SULT1A1 HMOX1 NAT1 VEGFA GSTA1 GPX1 HSPA1B CAT HSPA1L ALDH2 SOD2 APEX1 CYP19A1 IL6 PON1 CCND1 AR SOD1 CYP1B1 OGG1 ATM GSTM1
ABCB1 IL1RN ACE HP CYP2E1 CYP3A5 GSTZ1 NAT2 GSTM3 GSTM2 TP53
